Organism: Caenorhabditis elegans
Source: Gene Ontology annotations
Aspect: biological process
Evidence codes: IMP mutant phenotype

Genes annotated directly (1):
- unc-104 (Kinesin-like protein unc-104): involved in, IMP PMID:12657671

GO term: positive regulation of anterograde dense core granule transport
Any process that activates or increases the frequency, rate or extent of anterograde dense core granule transport.
Identifier: GO:1901953
Synonyms: up regulation of anterograde dense core granule transport; up-regulation of anterograde dense core granule transport; upregulation of anterograde dense core granule transport
Parent terms: is a positive regulation of vesicle transport along microtubule; is a regulation of anterograde dense core granule transport; is a positive regulation of dense core granule transport
Regulates: positively regulates anterograde neuronal dense core vesicle transport
